Organism: Homo sapiens
Source: Harmonizome dataset DISEASES Text-mining Gene-Disease Association Evidence Scores 2025
Set type: disease
Association: gene-disease associations from automated text-mining of biomedical literature
Measurement: association by text-mining

Genes (28):
SHE, IL4, IL13, CD4, TNFSF4, GJB6, DOCK8, IFNG, PLIN2, MMP8, IL5, CCL17, IKZF1, KRT5, CD8A, TXLNB, PLA2G2A, KCNRG, PTGFR, CA5B, CA6, LACRT, CCL11, IFNA1, CA8,
MMP9, MUC5AC, CA13

Gene list: Blepharoconjunctivitis
A blepharitis that is characterized by the dual combination of conjunctivitis with blepharitis. (Human Disease Ontology, DOID_2456)
